HOXC4 (homeobox C4)
Homo sapiens, ChEA3 tissue library, colon

Content: genes co-expressed with the factor in samples of this tissue

Co-expressed genes (300):
HOXC6, ATP6V1B1, RPL23, ASPHD1, SFTA2, IRX2-DT, UPK3B, POLR1D, EIF3H, PRR36, GPR19, CCDC33, RPL27A, DHCR7, LRRC61, SYT8, HOXC5, VGLL1, CACNG4, RPL37, RDM1, MEX3A, WNT7B, PLAAT3, CALB2,
SULT2B1, BTBD16, RELL2, GTF3A, NSDHL, PJA1, SNCG, HOXC10, IRX5, RIBC1, IRX3, CFAP300, ZNF572, CCDC198, PDCD5, EXOSC8, PFDN4, FGFBP3, MRPL13, POU4F1, CAMKV, TM4SF4, DSCC1, PRSS1, NKAIN4,
TEX30, MYT1, CHRAC1, DNM1, PAX6, EIF3B, TAGLN3, IGLON5, TUBB2B, PLPPR3, RPL10, CRABP2, ANXA9, THAP10, LCE1E, PAFAH1B3, FNDC5, CETN2, GALNT14, CELSR2, PHF21B, C19orf33, NKAIN1, ATAD2, CRMP1,
SAMD10, GPR152, PAIP1, SCRT1, DLL3, POMP, SCRT2, SYT4, FAM131B, DPYSL4, SOX3, CACNG7, EIF3F, DPYSL5, CFAP100, RHBDL3, APLP1, CENPH, CELF3, NHLH1, UBE2V2, RCOR2, UNCX, GPC2, NMUR2,
CRABP1, ADGRA1, GNG3, ZBTB12, SPSB4, LIPE, CDKN2A, IGFBPL1, SLIT1, FAM181A, CBX3, SLC2A1, DCX, TRAPPC13P1, RPS5, NUDC, MSL3B, POU3F3, GDF3, RP11-216N14.5, IGDCC3, SLC32A1, NEUROD4, BTBD17, WNT10A,
TUBA1A, MAGEL2, FNDC11, SEPTIN3, VANGL2, BSN, KIF1A, SEMA5B, TMSB15A, NSG2, GDAP1L1, CDC45, BEX1, MEGF10, CDK8, RAD51AP1, PAX7, PAX3, LBX1, KPTN, STMN4, ARL3, MLLT11, IRX1, ELAVL3,
SBK1, ZIC3, MAP6, HNRNPA1P55, CENPN, MRPL45, POLR3F, CKS1B, DRD2, LRRC4B, ACTL6B, PCBP4, SINHCAF, FAM216A, INA, VSIG10L, CCDC184, TXN, BTF3L4, MSI1, CHRNA4, GPR50, ZIC4, NCAN, PSRC1,
GPR158, POU3F2, CRYZ, TTYH1, HES5, ALG8, UBE2T, HNRNPA3P3, WNT7A, BRIX1, ENO2, TOMM34, FAM219A, SOX2, ROBO3, INSIG2, ZDHHC22, CRYGC, AKIP1, ZNF48, LRRN1, APC2, NEUROG1, SOX1, LLGL1,
ZMYM3, EIF3J, SSBP1, TRNP1, CNTN2, ACTL6A, GSX2, SYNGR4, RPP30, CERS1, DCC, RP11-834C11.12, TMEM237, MGAT5B, PDZD4, ATP1A3, P2RX3, MAGED4B, SLC6A5, HNRNPA1P21, TMEM151B, GPR173, CHCHD6, ST8SIA2, RASSF10,
ZIC1, KLK11, TMEM9, PRPS1, GNB1L, CRB2, PSMB3, PRB1, RPL36A, FBL, TUBB, PCDH8, KNSTRN, FABP7, TMEM196, MND1, LAMP5, NONO, ALG1L1P, KIF5A, MSANTD4, MAP2, RAD54L, IGFBP6, DCUN1D5,
TPPP3, MNS1, HOXC8, ENOPH1, NDC80, NT5DC2, PTF1A, PTPRZ1, KRT80, ZNF607, CPNE1, RPS13, TRIP13, RSL24D1, PHB1, EFNB3, NAT14, BTF3, SLC25A14, KIF3C, TSR2, FUNDC1, NACAD, NOL11, MRPL17,
SF3A3, IRS4, BRSK1, POT1, ANKRD13B, E2F1, NEUROG2, WASF1, HMGN2P4, NACA, G6PD, PSPH, HOXB1, SLC17A6, TKTL1, PRIM1, ARL14EP, CCNB2, GAP43, MSANTD3-TMEFF1, SNRPA1, IVL, KIF5C, DPH5, SALL2
